tyrosinemia type I
Xenopus laevis, Alliance of Genome Resources disease annotations

A tyrosinemia that has material basis in deficiency of the enzyme fumarylacetoacetate hydrolase resulting in an increase in fumarylacetoacetate which inhibits previous steps in tyrosine degradation leading to an accumulation of tyrosine in the body.

Identifier: DOID:0050726
Synonyms: FAH-RELATED DISORDER; hepatorenal tyrosinemia; hepatorenal tyrosinemias; hereditary tyrosinemia, type I; type I hypertyrosinemia; tyrosinemia type 1
Parent terms: is a tyrosinemia
Evidence codes: IEA electronic annotation

Associated genes (2):
- fah.L (fumarylacetoacetate hydrolase (fumarylacetoacetase) L homeolog): implicated via orthology, IEA based on FAH (Hsa)
- fah.S (fumarylacetoacetate hydrolase (fumarylacetoacetase) S homeolog): implicated via orthology, IEA based on FAH (Hsa)
